# Endo L2-5 Nostrin Srgn (id:176)

Organism: Homo sapiens
Source: Enrichr library HuBMAP ASCT plus B augmented w RNAseq Coexpression
Set type: marker genes of a cell type
Resource: https://hubmapconsortium.github.io/ccf-asct-reporter/

Genes (95):
ACKR1, ACVRL1, ADGRF5, ADGRL4, APLNR, AQP1, ARHGEF15, BCL6B, BMX, C1QA, C1QB, C1QC, CA4, CCDC3, CCL14, CCL21, CCM2L, CD34, CD93, CDH5, CLDN5, CLEC14A, CLEC2L, CLEC3B, CLEC4GP1,
CMTM5, COX4I2, CPNE5, CYYR1, DMTN, ECSCR, EFCC1, EMCN, ERG, ESAM, F13A1, FAM107A, FAXDC2, FGD5, FHL5, FLT4, FXYD1, FXYD6, GJA4, GPIHBP1, GPR4, HBA1, HBA2, HBB, HSPA12B,
IL34, KANK3, LDB2, LIMS2, LRRC32, LYVE1, MMRN1, MMRN2, MYCT1, NOTCH4, P2RY12, PCDH12, PDE2A, PEAR1, PECAM1, PLVAP, PPP1R14A, PTGDS, RAI2, RAMP2, RAMP3, RNASE1, ROBO4, SELE, SELP,
SEMA3G, SHE, SLC6A1, SOX17, SOX18, SPARCL1, STAB1, TAL1, TDRD10, TEK, TIE1, TMEM132C, TMEM204, TNS1, TNXB, TPPP3, TSPAN18, TSPAN7, VIP, VWF
